Organism: Homo sapiens
Source: Harmonizome dataset GO Biological Process Annotations 2015
Set type: biological process

Genes (7):
IFNG IRF1 LTB REL RELA TLR4 TRAF6

Gene list: positive regulation of interleukin-12 biosynthetic process
Any process that activates or increases the frequency, rate or extent of the chemical reactions and pathways resulting in the formation of interleukin-12. (Gene Ontology, GO_0045084)
Link: http://amigo.geneontology.org/amigo/term/GO:0045084
